Structure: C1 chordotonal organ precursor cell
Species: Drosophila melanogaster
Database: Alliance of Genome Resources curated wild-type expression
Description: A chordotonal organ precursor cell of the lateral abdominal sensory cluster that gives rise to the anterior-most scolopidium of the lateral pentascolopidial chordotonal organ lch5, lch5-1 (zur Lage et al., 1997). It delaminates during stage 10 (zur Lage et al., 1997).
Identifier: FBbt:00001138
Synonyms: lch5a precursor
Parent terms: is a lateral abdominal chordotonal organ precursor cell; is a chordotonal organ sensory mother cell

Genes expressed here (11):
- ato (atonal): (embryonic stage, RNA in situ) PMID:8324823; (embryonic stage 10, immunohistochemistry) PMID:15572130; 3 more
- cato (cousin of atonal): (embryonic stage 10, RNA in situ) PMID:10772796
- dila (dilatory): (embryonic stage 12, RNA in situ) PMID:21283833
- insc (inscuteable): (embryonic stage 12, RNA in situ) PMID:9347916; (embryonic stage 11, RNA in situ) PMID:9347916; 1 more
- pnt (pointed): (embryonic stage 11, in situ reporter) PMID:11171397
- rho (rhomboid): (embryonic stage 11, in situ reporter) PMID:18694568; (embryonic stage, in situ reporter) PMID:11171397
- salm (spalt major): (embryonic stage, immunohistochemistry) PMID:11171397
- sc (scute): (embryonic stage, protein expression) PMID:7600969
- sca (scabrous): (embryonic stage 10, RNA in situ) PMID:1505521
- sens (senseless): (embryonic stage 9, in situ reporter) PMID:20478292; (embryonic stage 12, in situ reporter) PMID:20478292; 2 more
- sna (snail): (embryonic stage 14, RNA in situ) PMID:1879366; (embryonic stage 11, RNA in situ) PMID:1879366; 2 more
